TG(14:1(9Z)/20:4(8Z,11Z,14Z,17Z)/20:4(5Z,8Z,11Z,14Z))
Homo sapiens, Harmonizome dataset HMDB Metabolites of Enzymes

Link: http://www.hmdb.ca/metabolites/HMDB48311
Set type: metabolite
Association: protein-metabolite associations by manual literature curation
Measurement: association by literature curation

Genes (34):
- APOA1 (apolipoprotein A1)
- APOA4 (apolipoprotein A4)
- APOA5 (apolipoprotein A5)
- APOB (apolipoprotein B)
- APOC3 (apolipoprotein C3)
- APOE (apolipoprotein E)
- CD36 (CD36 molecule (CD36 blood group))
- CEL (carboxyl ester lipase)
- CES1 (carboxylesterase 1)
- CETP (cholesteryl ester transfer protein)
- CPT1A (carnitine palmitoyltransferase 1A)
- CPT1B (carnitine palmitoyltransferase 1B)
- CPT2 (carnitine palmitoyltransferase 2)
- DGAT1 (diacylglycerol O-acyltransferase 1)
- DGAT2 (diacylglycerol O-acyltransferase 2)
- LIPA (lipase A, lysosomal acid type)
- LIPC (lipase C, hepatic type)
- LIPE (lipase E, hormone sensitive type)
- LIPF (lipase F, gastric type)
- LIPG (lipase G, endothelial type)
- LPL (lipoprotein lipase)
- MGLL (monoglyceride lipase)
- MOGAT1 (monoacylglycerol O-acyltransferase 1)
- MOGAT2 (monoacylglycerol O-acyltransferase 2)
- MOGAT3 (monoacylglycerol O-acyltransferase 3)
- MTTP (microsomal triglyceride transfer protein)
- P4HB (prolyl 4-hydroxylase subunit beta)
- PLB1 (phospholipase B1)
- PNLIP (pancreatic lipase)
- PNLIPRP1 (pancreatic lipase related protein 1)
- PNLIPRP2 (pancreatic lipase related protein 2 (gene/pseudogene))
- PNPLA3 (patatin like domain 3, 1-acylglycerol-3-phosphate O-acyltransferase)
- PNPLA4 (patatin like domain 4, phospholipase and triacylglycerol lipase)
- SLC27A1 (solute carrier family 27 member 1)
